# Kaposi's sarcoma

Organism: Mus musculus
Source: Rat Genome Database disease ontology annotations
Evidence codes: IMP mutant phenotype; ISO sequence orthology

A connective tissue cancer that derives from lymphatic endothelium, and derives from spindle cells, results in formation of vascular channels that fill with blood cells, has material basis in Human herpesvirus 8 (Rhadinovirus humangamma8).

Genes annotated directly (5):
- Bptf (bromodomain PHD finger transcription factor): ISO from CTD; ISO from OMIM; ISO from ClinVar PMID:28492532
- Fgfr2 (fibroblast growth factor receptor 2): ISO PMID:18804962
- Il6 (interleukin 6): ISO from CTD; ISO from OMIM
- Pik3cg (phosphatidylinositol-4,5-bisphosphate 3-kinase catalytic subunit gamma): treatment, IMP PMID:21665152
- Trp53 (transformation related protein 53): ISO from GAD PMID:15118671

Further genes annotated to more specific terms (2):
- Bcl2 (B cell leukemia/lymphoma 2)
- Fgf2 (fibroblast growth factor 2)

Identifier: DOID:8632
Synonyms: Kaposi sarcoma; Kaposis sarcoma; multiple idiopathic pigmented hemangiosarcoma
Parent terms: is a sarcoma; is a connective tissue cancer; is a Herpesviridae Infections; is a Vascular Tissue Neoplasms
Child terms with annotated genes: Kaposiform Hemangioendothelioma (1); AIDS-Related Kaposi Sarcoma (1)
